Human Phenotype Ontology
Organism: Homo sapiens
Source: Enrichr
Each entry lists genes associated with a phenotype.

Hypothermia (HP:0002045): DGUOK, TSPYL1, DDC, SCN9A, PAX8, DBH, ACADSB, ATP7A
Microvesicular hepatic steatosis (HP:0001414): ACAD9, TRMU, MPV17, POLG, BCS1L, MRPL44, DNAJC19, LRPPRC
Severe visual impairment (HP:0001141): RPGRIP1, HPS1, CNGB3, ALG3, NPHP4, NHS, ZNF513, CACNA1F
Chronic otitis media (HP:0000389): DNAAF2, BTK, TAP2, DNAL1, TAP1, DNAI1, TAPBP, FGFR2
Abnormality of the phalanges of the 2nd finger (HP:0009541): COL2A1, MYCN, BMP2, GDF5, TWIST1, BMPR1B, FGFR2, RUNX2
Mesangial abnormality (HP:0001966): ARHGDIA, WT1, NPHS1, PLCE1, APOE, LAMB2, ADA, COQ6
Spinal cord lesions (HP:0100561): DDR2, CCNQ, NRAS, NOTCH2, SH2B1, HMGA2, LEMD3, RUNX2
Partial duplication of thumb phalanx (HP:0009944): SALL1, CANT1, RPS19, FGF10, TBX5, KIF7, FGFR3, FGFR2
Popliteal pterygium (HP:0009756): CHRND, CHRNA1, BHLHA9, RIPK4, CHRNG, RAPSN, IRF6, GPC6
Cholecystitis (HP:0001082): ARSA, ABCB4, TPI1, PKLR, BPGM, HK1, ALDOA, GPI
Eczematoid dermatitis (HP:0000976): FLG, ZAP70, NCF2, HPGD, STAT3, CYBB, CYBA, NCF1
Septate vagina (HP:0001153): MKKS, UBR1, GATA3, DHCR7, BCOR, MNX1, HOXA13, TP63
Abnormality of cochlea (HP:0000375): KCNJ10, EYA1, ORC1, COL4A6, FOXI1, DDX11, SLC26A4, COCH
Autoimmune thrombocytopenia (HP:0001973): PNP, GALC, CASP10, FAS, KMT2D, ACP5, FASLG, ADA
Tubulointerstitial nephritis (HP:0001970): MUC1, INVS, WDR19, ALMS1, CEP83, IFT122, MMUT, BCS1L
Broad face (HP:0000283): RAI1, HDAC4, IDUA, FLNA, PTCH1, FLNB, AGA, UBE2A
Agnosia (HP:0010524): MLH1, GRIN2A, MSH6, PSEN1, MSH2, TYROBP, TREM2, PMS2
Colon cancer (HP:0003003): MLH1, APC, SMAD4, RPS19, MSH2, MUTYH, BMPR1A, TP53
Testicular atrophy (HP:0000029): AR, DMPK, WFS1, HFE, ANOS1, HPRT1, POLG, NHP2
Muscle fiber splitting (HP:0003555): TNXB, MYOT, DNAJB6, DYSF, TRPV4, FLNC, LDB3, CRYAB
Abnormal tarsal ossification (HP:0008369): COL2A1, CANT1, EBP, SLC35D1, EIF2AK3, PTH1R, HOXA13, MATN3
Upper limb muscle weakness (HP:0003484): LMNA, FGD4, YARS1, EGR2, SH3TC2, MPZ, GARS1, BSCL2
Exercise-induced muscle cramps (HP:0003710): SLC16A1, PFKM, LAMP2, CAV3, PGAM2, AMPD1, PGK1, PYGM
Fibular aplasia (HP:0002990): TBX15, RBM8A, WNT7A, FLNB, GDF5, LMBR1, BMPR1B, AMER1
Entropion (HP:0000621): DDB2, LMNA, ERCC2, XPA, ERCC6, XPC, ZMPSTE24, POLH
Abnormality of the left ventricular outflow tract (HP:0011103): MYLK2, HDAC4, CAV3, PTPN11, TAB2, NKX2-5, MYH7, CEP57
Intestinal atresia (HP:0011100): SALL1, MYCN, SEMA3E, FOXF1, RFX6, CHD7, DIS3L2, CEP57
Cortical dysplasia (HP:0002539): ASPM, TUBB2B, ARHGAP31, TUBB, ASNS, HSD17B4, B3GNT1, SNAP29
Chromosomal breakage induced by crosslinking agents (HP:0003221): FANCI, BRIP1, FANCD2, FANCA, BRCA2, FANCC, PALB2, FANCE
Oligodactyly (hands) (HP:0001180): PORCN, WNT10B, NIPBL, ESCO2, SEMA3E, SMOC1, CHD7, WNT7A
Hypochromic microcytic anemia (HP:0004840): ALAS2, ABCB7, TMPRSS6, LCRB, ATRX, HBB, HBA1, HBA2
Fetal akinesia sequence (HP:0001989): CHRND, GLE1, CHRNA1, KIF5C, CHRNG, TRPV4, KLHL41, CNTN1
Insidious onset (HP:0003587): SPAST, OPA1, MPZ, EIF4G1, NIPA1, PMP22, ATL1, WASHC5
Increased IgE level (HP:0003212): KRT1, SPINK5, CDSN, STAT3, KRT9, WAS, TYK2, ADA
Alopecia of scalp (HP:0002293): MBTPS2, COL3A1, GJB2, KRT14, SAT1, PLEC, SLC39A4, TP63
Increased neuronal autofluorescent lipopigment (HP:0002074): CLN5, CLN3, DNAJC5, PPT1, TPP1, CLN8, CTSD, CLN6
Neurofibrillary tangles (HP:0002185): APP, MAPT, NPC2, PRNP, APOE, PSEN1, NPC1, PLA2G6
Abnormality of lateral ventricle (HP:0030047): TUBA8, GRN, KAT6B, NEK1, D2HGDH, HCCS, EZH2, GCDH
Abnormal gallbladder physiology (HP:0012438): ARSA, ABCB4, TPI1, PKLR, BPGM, HK1, ALDOA, GPI
Ulnar claw (HP:0001178): EGR2, PRX, MPZ, NEFL, PMP22, GDAP1, SBF2, HSPB1
